Gene set: Lateral mammillary nucleus
Species: Mus musculus
Database: Enrichr library Allen Brain Atlas
Set type: genes expressed above or below the brain average in a brain structure
Resource: http://www.brain-map.org/

Up-regulated or higher (384):
Aaas, Abcg2, Accs, Acoxl, Acrv1, Actl7b, Adamts15, Adamts2, Adamts1, Adat2, Adgrg6, Adi1, Adrb2, Ahnak, Aknad1, Akr1b10, Aldh18a1, Aldh1l1, Aldh2, Aldh9a1, Alkbh3, Alox15, Alpi, Amdhd2, Ano1,
Apoc4, Appbp2, Aqp7, Arg1, Arhgap17, Arhgap22, Arl6, Arpc1b, Arsk, Asb4, Asb5, Asb9, Atg7, Baiap2l1, Bex4, Bloc1s1, Bpifa1, Bsx, Btn1a1, Btn2a2, C17ORF104, C19ORF47, C1qtnf6, C21ORF62, C2ORF49,
C4ORF33, C5ORF45, C6ORF211, CALML5, Capn9, Cav1, Ccl22, Ccn4, Ccnb1, Cd300e, Cd74, Cd79a, Cdc42ep5, Cdh3, Cetn3, Chad, Chpt1, Chrdl1, Chrm5, Chtf18, Cideb, Clcc1, Cldn10, Cln3, Clrn3,
Cmklr2, Col5a2, COMMD3-BMI1, Cox16, Cp, Cpxm2, Crabp2, Crip3, Ctsz, Cul7, Cwc25, Cxcl13, Cpn1, Cyp26a1, Cyp2e1, Cyp39a1, CYP3A5, Cytip, Dapl1, Dcxr, Ddx20, Ddx47, Ddx5, Degs2, Dennd10,
Dhrs7c, Dnajc16, Dnajc24, Dnase1, Dnase2a, Dock7, Dpm3, Dram2, Dynlt4, Eaf2, Edar, Edaradd, Efcab5, Egf, Emcn, Emg1, Emp3, Eng, Ezh2, F3, Fank1, Fars2, Fastkd5, Fbln1, Fbxl4,
Fbxo32, Fbxo43, Fcgr2b, Fcrl5, Fgf21, Fgfr4, Folr2, Foxa1, Foxj3, Foxm1, Foxred2, Foxs1, Frem1, Frem2, Frg1, Fzd5, G3bp1, Gatc, Gfi1, Gfpt2, Ghrhr, Gnb1l, Gpat2, Gpc4, Gpn3,
Gpr4, Gpr62, Gpx7, Grap2, Grhpr, Grin2d, Gsta3, Gtf2h1, Gtpbp10, Hadh, Hars2, Haus4, Haus8, Hck, Heatr6, Hdc, Hemgn, Hgd, Hgfac, Hhat, Hook3, Hoxd10, Htr6, Ido2, Ifit1bl2,
Igf2, Ikzf1, Il17rb, Il18bp, Il1f10, Il21, Il6ra, Ino80c, Insl5, Ints9, Isl2, Itga10, Itln1, Kcnj8, Kera, Kif17, Kif18b, Klk10, Klkb1, Krcc1, Krt14, Lap3, Lat, LGALS9B, Lias,
Lmbr1l, LOC81691, Loxl3, Lsm2, Mageb16, Magt1, Mapkap1, Matn1, Me2, Mettl21a, Mkrn1, Mmp3, Mogat2, Morn3, Mpo, Msi1, Msrb2, Mst1, Mthfd2, Mtmr10, Muc13, Mybpc2, Myh7, Myl12b, Mylk,
Myo1c, Mzf1, Ncstn, Nhlh2, Nipsnap3a, Nkain4, Nkg7, Nmrk1, Nphs2, Nr1h3, Ntsr2, Nudcd2, Nup155, Nupr1, Nutf2, Nyx, Or6s1, OR7A17, P2ry14, P3h1, Pabpc4, Pabpc4l, Pacrgl, Panx3, Pard6g,
Parvg, Pax9, Pcbd1, Pcdhb14, Pdgfrb, Pdia5, Peli2, Ggt1, Phospho2, PIH1D3, Pilra, Piwil4, Pla1a, Plbd1, Plcd1, Plek2, Plpp5, Pold2, Pou2af1, Prkab1, Prr5, Psmg2, Pts, Qpct, Rab38,
Rasgrp3, Rbm11, Rbmx2, Rbpms2, Recql5, Reep3, Retsat, Rfx1, Rfx6, Rhbdf2, Rhebl1, Riok1, Rlbp1, Rnase4, Rnf135, Zfp36, Rnf170, Rnf40, Rpl12, Rpp21, Rps13, Rps6kb2, Rsbn1l, Rsu1, Rwdd2b,
Ryr3, SAA2-SAA4, Sardh, Sav1, Sds, Scara5, Sec31b, Sema4a, Senp8, Serp1, Serping1, Sfxn1, Shq1, Siglecl1, Skap1, Sla2, Slamf7, Slamf9, Slc15a2, Slc16a5, Slc17a2, Slc18a2, Slc25a24, Slc26a6, Slc28a2,
Slc30a5, Slc5a11, Slc5a2, Slc6a20b, Smad2, Smpd2, Sncaip, Spag11b, Spata4, Spon2, Srd5a1, Stat5b, Steap3, Sytl4, Tac2, Tada2a, Tceal7, Tgfbr1, Thbd, Tigd2, Timm50, Timp1, Tm9sf4, Tmc6, Tmem125,
Tmem161b, Tmem176a, Tmem209, Tmem38b, Tmem45b, Tmem53, Tmem97, Tmprss11d, Tmprss7, Tnfrsf11b, Tnk1, Txnrd2, Tyk2, UGT1A4, UGT2B28, Unc119, Ung, Usp1, Usp16, Usp50, Vma22, VN1R4, Vtn, Vwa5a, Wdr55,
Wif1, Wnt6, Ythdf2, Zbtb24, Zdhhc4, Zfp618, ZNF205, ZNF275, ZNF658

Down-regulated or lower (411):
Rhob Ankrd52 Tapt1 Pdia6 Dnajc27 C1ORF43 Ocln Tnf Rtl1 Prpf18 Mgat5 Shox2 Dctn1 Ttll1 Ntaq1 Nup93 Rab6a Ndrg4 Klhl14 C9ORF9 P2ry13 Wdr7 Gpatch1 Nell1 Vapb
Ehmt2 Mrps18a Mpi Cnot7 Tmx4 Aldh5a1 Letm1 Pstpip2 Atp5mk Caskin1 Gfod2 Fgf12 Scap Ttll4 Ppp2r3a Tmem98 Mrps26 Rpf2 Susd2 Lig3 Crebbp Plpbp Atxn2 Ywhaq Bscl2
Agpat4 Sik3 Stam Cdkn2a Dpp6 Akr1e1 Cul5 Kri1 Asxl2 Hgs Snap25 Htr1b Aplp2 KIAA1377 Dync1li2 Eef1akmt2 Sgcb Psma5 Hars1 Kif3c Actr1a Ube4b Map2k7 Ywhaz Apbb3
Kcnk9 Nme7 Zfp385b Ipo8 Ptrh1 Msx1 Ppp2r5b Cct5 Bcas2 Nmnat2 Opcml Abtb1 Lmtk2 fh Hdgfl2 Trmt61a Dync2li1 St13 Brd2 Flvcr2 C5ORF34 Hps1 Plbd2 Dhx36 Frmd4a
Rhbdl3 Uxs1 Meis2 Pdpk1 Sox8 Rdh11 Robo3 Khnyn Lrrn2 Wdr5b Pgp Gria3 Tprg1l ZNF398 Atp6v1d Mrpl34 Cnot2 Aatk Sez6l2 PTPN20B Ripor1 Tcerg1 Ubr1 Zfp800 Cse1l
Gp2 Rab11fip2 Snx32 Timm22 Ywhah Ccnt2 Fktn Tmem106b Cttn Commd3 Mthfs Srsf11 Gpkow Gopc Tnpo2 Zwint Pcgf3 Acy1 ZNF358 Ndufb7 Map2k2 Ptgfrn Dph3 Mad1l1 Rab10
Nudt7 Atp5pb Hexb Pigk Dock3 Smc3 Taf11 Pdcd6 Pcdhb6 Pspc1 Tmem35a Mtdh Ptprb Mtg1 Ubn1 Atrip Lag3 Klhl4 Ercc1 Snapc4 Il5 Cops8 Trappc8 Upk1a Stoml2
Rev3l Rp2 KIAA1549L Prdm10 Dpp8 Pex16 Ppp5c Hoxc12 Adrm1 Noct Ndufb6 Plekhg6 Dnttip1 Ccdc92 Ptpn9 Trp73 Usp7 Ccdc88a Tbk1 Cacng2 Slc32a1 Lgmn Preb Mrpl54 Sat1
Zmym2 Snx14 Higd2a Cenpp Snx19 Arl16 Ndufa9 Unc80 L3mbtl3 Ss18 Ccdc91 Gtf2a1 Ranbp1 Jmjd1c Gmeb2 Dus4l Rtf1 Rflnb Sncb App Aars1 Prpsap1 Tsr2 Msl1 Cap1
Srpk1 Ncbp2 Hnrnpr Elac2 Fbxl15 Tpd52l2 Bltp1 Gpr19 Cttnbp2nl Eif1ax Grpel2 Brms1l Tktl1 Dync2i1 Barx1 Cog4 C6ORF222 Zfp608 Ift88 Sh3rf2 Syvn1 Pla2g4e Vkorc1l1 Vrk1 Tpr
Katnb1 Kif26a Nsa2 Zfp367 Qrich1 Mob4 Stim2 Mettl3 Terf2ip Rmi1 Serbp1 Mtpap Ankrd39 Timm44 Cntnap1 Sdhd Lamp1 Ophn1 Kansl2 Tln1 Park7 Virma Large1 Farp1 Gpbp1
Stk38 Ppil1 Ybx2 Plxnb3 Ncdn Med20 Amd1 Clec11a Aasdhppt Sh2b1 Psme2 Sin3a Pank4 Rufy1 Rnf7 Btbd2 Pip4p1 Mettl1 Polb Pisd Gria4 Glg1 Ppm1h Syde2 Galr3
CYHR1 Nfe2l1 Atg12 Mrpl58 Bccip Strap Clpp Dync2h1 Srm Cops7b Ticam2 Abcc5 Cd8a Ndrg3 Emp2 Cdk8 Pgk1 Pter Cct3 Sin3b Dstyk Ahcyl1 Slc5a1 Ythdc1 Prkcsh
Golga1 Gak Zfp366 Cops3 Nup188 Sik2 Slc35b1 Rad23a Gng3 Pdcd2l Vps26c Fbxo42 P4hb Fbxo7 Stac Star Tmem25 Fxr1 Chd8 Psmc2 Lrrc36 Por Ate1 Dctn3 Ubqln4
Atp2b2 Rab28 Rad51 Ndufa2 Snrpd1 Lmbrd2 Sdhb C17ORF85 Cltc Mecr Dzip3 Gadd45a Kifc2 Gdap2 Spsb3 Pcdha12 Pakap Raver1 Cgn Rnf6 Mid1ip1 Upk3a Arid5b Pgam1 Gab3
Tm9sf3 Ube4a Rtn3 ZNF597 Smpd1 Oxsr1 Kcnab1 Gsc Paf1 Palm3 Plekhm2 Camsap2 Kat14 KIAA1279 Naxd Nav2 Ufm1 Gde1 Sparcl1 Slc22a17 C19ORF10 Ncapg Mrfap1 Sgsh Net1
Pdrg1 Mon1b C7ORF43 Krt12 Dync1h1 Dars1 Or4d5 Ptprm Commd7 Clps Abcg1
